Organism: Homo sapiens
Source: SynGO expert annotations, shown on human orthologs

Genes annotated directly (4):
- CTSD (cathepsin D): (Cultured neurons, Genetic transformation, Electron Microscopy, Super resolution) PMID 31340140
- RAB11A (RAB11A, member RAS oncogene family): (Cultured neurons, Over-expression, Antagonist / agonist, Confocal) PMID 30301801
- RAB35 (RAB35, member RAS oncogene family): (Intact tissue, Genetic transformation, Over-expression, Electron Microscopy, Confocal) PMID 21458671
- TBC1D24 (TBC1 domain family member 24): (Intact tissue, Genetic transformation, Confocal) PMID 21458671

Further genes annotated to more specific terms (9):
STX7 BTBD8 STX12 VTI1A STX6 AP3D1 VAMP4 AP1G1 AP1S2

Synaptic term: synaptic vesicle endosomal processing
Identifier: GO:0099532
Parent terms: under synaptic vesicle cycle
Child terms with annotated genes: synaptic vesicle budding from endosome (4); synaptic vesicle to endosome fusion (5)
